# Single cell expression cluster 7: Non-specific - Transcription

Organism: Homo sapiens
Source: Human Protein Atlas

Genes (487):
AAGAB, AASDH, ABCB7, ABCC10, ABRAXAS2, ACAD10, ACCS, ACSF3, ADCK1, ADNP, AFG2A, AKAP11, AKAP8L, ALG11, ALKBH1, ALMS1, ANKAR, ANKFY1, ANKRD16, ANKZF1, AP4E1, APPBP2, AQR, ARID1A, ARID1B,
ARMCX4, ARMH3, ASCC3, ASH1L, ATAD2B, ATF2, ATG12, ATG2B, ATP9B, ATRX, ATXN10, ATXN7L1, AVEN, AVL9, BCAS3, BCDIN3D, BCLAF3, BIRC6, BLTP3A, BPTF, BRCC3, BTBD10, C10orf143, C2CD5, C5orf63,
C8orf44-SGK3, C9orf85, CABIN1, CALCOCO1, CARF, CCNT2, CCZ1, CCZ1B, CDC16, CDC73, CDK13, CEP89, CHD6, CHD8, CHD9, CHFR, CIAO1, CNOT4, CNTLN, COA1, COG4, COMMD2, COX19, CREBZF, CTDSPL2,
CTPS2, CUL5, CWC27, CWF19L2, DCAF16, DCAF17, DCAF5, DDHD1, DDI2, DDX17, DDX50, DHX29, DIDO1, DIS3L2, DMTF1, DNMT3A, DPH6, DPP8, DROSHA, DTWD1, DYM, EIPR1, ELMOD2, ELP2, ELP4,
ENOSF1, ENSG00000258465, ENSG00000273291, ENSG00000273748, EPC2, EPM2AIP1, ERCC3, ERCC6, ERCC8, EXOC1, EXOC2, EXOC3, FAM120C, FAM156A, FAM193A, FAM193B, FARS2, FBXL17, FBXO28, FBXO42, FBXW4, FERRY3, FKTN, GALK2, GAPVD1,
GATAD1, GEMIN8, GIGYF1, GIN1, GMEB1, GON4L, GOPC, GOSR1, GTF2E1, GTF3C1, GTF3C3, HARS2, HDAC3, HEATR5A, HEATR5B, HEMK2, HERC4, HEXD, HMGXB3, ICE1, IDE, ILKAP, INPP5B, INTS8, INVS,
IPO8, ITFG2, KIAA0586, KIAA0753, KIAA1328, KIN, KLHDC1, KLHDC10, KLHL22, KMT5B, KRABD4, LARS2, LIAS, LMF1, LRCH3, LRIG2, LRRC40, LRSAM1, LYPLAL1, MAP2K5, MAP3K7, MAPKAP1, MBTD1, MCM3AP, MCM9,
MCPH1, MED23, MED27, MED6, METTL14, METTL15, METTL16, METTL18, METTL4, MGA, MIGA1, MINDY3, MITD1, MLH1, MLLT10, MMP24OS, MON2, MORC2, MRE11, MTFMT, MTHFSD, MTM1, MTMR8, MTOR, MYCBP2,
MYSM1, NAA16, NAA35, NAT9, NBAS, NBPF11, NBPF15, NCK1, NCOA5, NDOR1, NEMF, NIPBL, NPIPA6, NPLOC4, NSD1, NSL1, NSUN3, NUDCD3, NUP133, OBI1, ORC3, ORC5, OSGEP, OTUD6B, PAAF1,
PACRGL, PARP11, PBRM1, PCM1, PDPR, PDS5B, PDSS2, PHF14, PHF3, PHIP, PHKB, PIBF1, PIGG, PIGL, PIGN, PIGU, PNPLA7, POGZ, POLK, POLL, POU6F1, PPA2, PPHLN1, PPP1R21, PPP4R3B,
PPP6R2, PPP6R3, PPWD1, PRKACB, PRMT3, PROSER1, PRR12, PRR14L, PSIP1, PSMD5, PSME3IP1, PSPC1, PSTK, PUDP, PUM2, PYROXD1, R3HCC1L, RAB3GAP1, RAB3GAP2, RAB6A, RAD54L2, RALGAPB, RARS2, RBM12B, RBM26,
RBM33, RBM45, RBM48, RBM5, RC3H2, RELCH, RETREG3, REV1, RFFL, RFXAP, RINT1, RNF214, RNF216, RNF4, RNPC3, RPAP1, RPP30, RPRD1B, RPRD2, RPTOR, RRAGB, RSF1, RYK, SCAF11, SCAF8,
SCAMP1, SCFD2, SCGB2B2, SEC22A, SECISBP2, SENP6, SENP7, SEPSECS, SETD4, SETDB1, SFSWAP, SHPRH, SIRT3, SKIC3, SLC10A7, SLC25A53, SLC35E2B, SMAD2, SMARCAD1, SMARCAL1, SMYD3, SMYD5, SNRNP48, SNX19, SNX4,
SPART, SPG7, STAM2, STEEP1, STRIP1, STX17, SUMF1, SUPT7L, TAF1A, TANGO6, TASOR, TBCK, TEFM, TERF2, TFCP2, THADA, THOC1, THUMPD2, TIAM2, TLK2, TMEM168, TMEM267, TMX3, TOGARAM1, TOP3B,
TRAPPC11, TRAPPC13, TRAPPC6B, TRAPPC8, TRIM16, TRIM23, TRIM44, TRIM52, TRIM65, TRIP12, TRIP4, TRMT10B, TRMT1L, TSNARE1, TTC17, TTC27, TTC5, TTF1, TTI1, TUG1, TULP4, TUT4, UBE2K, UBE3B, UBOX5,
UBR3, UBXN2A, UEVLD, UGGT2, USP24, USP25, USP34, USP40, VAMP7, VIPAS39, VIRMA, VPS41, VPS50, VTA1, WDR11, WDR20, WDR33, WDR59, WDR7, WDR70, WDR89, XPO7, XXYLT1, YAE1, YEATS2,
YJU2, YLPM1, ZBTB20, ZC3H12B, ZC3H6, ZC3HC1, ZC4H2, ZCCHC4, ZDHHC21, ZFHX4, ZFP14, ZFP2, ZFP82, ZFP90, ZFYVE1, ZFYVE27, ZKSCAN5, ZKSCAN8, ZMYM1, ZMYM4, ZMYND11, ZNF134, ZNF14, ZNF146, ZNF155,
ZNF16, ZNF169, ZNF180, ZNF182, ZNF195, ZNF224, ZNF234, ZNF235, ZNF236, ZNF256, ZNF26, ZNF260, ZNF28, ZNF300, ZNF302, ZNF322, ZNF329, ZNF333, ZNF337, ZNF33B, ZNF362, ZNF439, ZNF441, ZNF471, ZNF480,
ZNF484, ZNF507, ZNF517, ZNF525, ZNF529, ZNF543, ZNF557, ZNF558, ZNF566, ZNF594, ZNF615, ZNF616, ZNF621, ZNF624, ZNF630, ZNF649, ZNF652, ZNF654, ZNF665, ZNF678, ZNF701, ZNF736, ZNF737, ZNF75A, ZNF766,
ZNF783, ZNF785, ZNF808, ZNF839, ZNF845, ZNF862, ZNF891, ZNHIT6, ZSCAN25, ZSCAN9, ZSWIM8, ZZZ3
